# ameloblast differentiation

Organism: Rattus norvegicus
Source: Gene Ontology annotations
Aspect: biological process
Evidence codes: IBA biological aspect of ancestor; IEA electronic annotation; ISO sequence orthology; ISS sequence or structural similarity

The process in which a relatively unspecialized cell acquires specialized features of an ameloblast, a cylindrical epithelial cell in the innermost layer of the enamel organ.

Genes annotated directly (7):
- Ascl5 (achaete-scute family bHLH transcription factor 5): involved in, IEA; ISO
- Dspp (dentin sialophosphoprotein): acts upstream of or within, ISO
- Enam (enamelin): acts upstream of or within, ISO | involved in, IBA
- Ntf4 (neurotrophin 4): involved in, ISS; IEA; ISO
- Pkp1 (plakophilin 1): involved in, IEA; ISO
- Tjp1 (tight junction protein 1): involved in, ISS; ISO
- Wdr72 (WD repeat domain 72): acts upstream of or within, ISO

Identifier: GO:0036305
Parent terms: is a columnar/cuboidal epithelial cell differentiation
